# histone deacetylase inhibitor activity

Organism: Mus musculus
Source: Gene Ontology annotations
Aspect: molecular function
Evidence codes: IBA biological aspect of ancestor; IEA electronic annotation; IGI genetic interaction; ISO sequence orthology

Binds to and stops, prevents or reduces the activity of histone deacetylase, which catalyzes of the removal of acetyl groups from histones, proteins complexed to DNA in chromatin and chromosomes.

Genes annotated directly (2):
- Ski (ski proto-oncogene): enables, IGI with Myod1 PMID:17352741
- Ucn (urocortin): enables, IBA; ISO; IEA

Identifier: GO:0046811
Parent terms: is a enzyme inhibitor activity; is a histone deacetylase regulator activity
